Organism: Homo sapiens
Source: Probes & Drugs

Targets (4):
- ADORA2A (adenosine A2a receptor): cellular pActivity 7.35
- ADORA2B (adenosine A2b receptor): cellular pActivity 6.52
- ADORA1 (adenosine A1 receptor): cellular pActivity 6.83
- ADORA3 (adenosine A3 receptor): cellular pActivity 6.63

Compound: PD179847
